# ventral striatum

Organism: Rattus norvegicus
Source: TISSUES (Jensen lab), experiments channel; confidence from 1 to 5
Aspect: BrendaTissueOBO

Those portions of the striatum located generally inferior to a plane representing the anterior commissure; includes the nucleus accumbens and some nuclei of the olfactory tubercle; may function in motor activities with emotional or motivational origins.

Genes annotated directly (2):
- Palm2akap2 (PALM2 and AKAP2 fusion): confidence 1, Array | confidence 0, Array
- Prl8a4 (prolactin family 8, subfamily A, member 4): confidence 0, Array | confidence 1, Array

Genes annotated directly: confidence 0, Array (1065):
A0A0G2K8X5_RAT, Abcc8, Abhd14b, Acaa1a, Acadm, Acads, Acadvl, Aco1, Acot2, Acp3, Acsm3, Actr2, Acvr1, Acvr1c, Acvr2a, Acy1, Adam3, Adar, Adcy3, Adcy5, Adcy6, Adcyap1r1, Adk, Adra2a, Afdn,
Aggf1, Agtr2, Ahnak, Ahr, Ahsg, Aifm2, Akap4, Akirin2, Akr1c14, Akr1c3, Akr1c3l1, Akt3, Aldh1a1, Aldh1l1, Aldh5a1, Aldob, Amacr, Ambp, Amigo1, Ampd1, Ampd3, Anapc15, Anapc16, Andpro, Ankrd24,
Anpep, Anxa3, Anxa7, Ap3m1, Ap4s1, Apbb2, Apeh, Apmap, Apoh, Apol3l1, Aqp1, Aqp3, Aqp9, Arg1, Arhgap25, Arhgef7, Arih2, Arl4a, Arl6ip6, Arnt, Arnt2, Arr3, Asah1, Asgr1, Asic1,
Asl, Asmt, Ate1, Atic, Atosb, Atp12a, Atp2a3, Atp2b4, Atp4a, Atxn7l3, Avp, Avpr2, B3galt5, B3gat1, B3glct, Bbip1, Bcl2l2, Bdh1, Bend3, Bgn, Bid, Blvra, Bmal1, Bmp2, Bmp3,
Bmp6, Bmp7, Bmpr1a, Bok, Bpifa2, Bpifb4, Brca1, Bub1b, C1qc, C3, C4bpb, C4h2orf68, C5ar1, C7h8orf33, C8b, C8h15orf61, Cacna1s, Cadm1, Cadps2, Calca, Calml4, Camk2a, Camk2g, Camkk2, Camlg,
Capn3, Capn8, Cask, Cav3, Cbfa2t2, Cblif, Cbs, Cbx5, Ccdc88c, Cckar, Cckbr, Ccl11, Ccl2, Ccl20, Ccl3, Ccn1, Ccnb1, Ccnc, Cd1d1, Cd247, Cd38, Cd3g, Cd5, Cd52, Cd55,
Cd79b, Cdc25b, Cdc42bpa, Cdh17, Cdk18, Cdk2, Cdkn1a, Cebpb, Cenatac, Cep104, Cep78, Ces1c, Cfp, Cgrrf1, Chd6, Chdh, Chordc1, Chp1, Chrm1, Chrm2, Chrm3, Chrm5, Chrna4, Chrna6, Chrnb4,
Cirbp, Cit, Clba1, Clcn5, Clcnka, Cldn7, Clk3, Clrn3, Cltrn, Cmc2, Cmss1, Cnga1, Cnga3, Cngb1, Cnksr3, Cntfr, Cntn1, Cntn4, Cntn6, Col10a1, Col2a1, Col4a5, Col5a2, Col8a1, Coq3,
Coro7-2, Cox6a2, Cox8b, Cpa2, Cpd, Cpg1, Cpsf3, Cpt1a, Cpt1b, Cpt2, Cptp, Crcp, Creb1, Creg1, Crhbp, Crhr1, Crmp1, Crppa, Cryaa, Crybb2, Cs, Csad, Csap1, Csf1r, Csn3,
Csnk1g2, Csrp2, Cth, Ctla4, Ctnnd2, Ctps2, Ctsc, Ctsk, Cwf19l2, Cxcr4, Cyp17a1, Cyp1a1, Cyp1a2, Cyp24a1, Cyp26b1, Cyp2b3, Cyp2c11, Cyp2c23, Cyp2c6, Cyp2e1, Cyp2g1, Cyp4a8, Cyp4f4, Cyp4f6, Cyp7a1,
D4AED7_RAT, Dab2, Dapk2, Dbnl, Dcaf11, Dcaf7, Dck, Ddah1, Ddr2, Ddx21, Ddx39a, Dedd, Defb1, Dennd3, Dhfr, Dhrs7b, Dhrs7c, Dlc1, Dlg2, Dlg3, Dll1, Dmac2, Dnah11, Dnase1, Dock8,
Dpep1, Dpp3, Dpp4, Dpp6, Dpyd, Dpys, Dspp, Dynlt1, Eaf1, Eef2k, Efna1, Egfl7, Egfr, Egln3, Egr4, Ehf, Eif2b2, Eif2b4, Eif4e2, Elp4-ps1, Emc8, Enpp3, Entpd2, Epb41, Epha5,
Epn1, Erbb3, Erbb4, Ercc8, Ets1, Eva1a, Exoc6, Exoc7, Exosc9, F1LVL9_RAT, F1LW26_RAT, Faah, Fabp9, Fam219b, Fance, Farsa, Fas, Fat1, Fbp2, Fcer1a, Fdxr, Fen1, Fez2, Fga, Fgb,
Fgf5, Fgf9, Fgfbp3, Fgfr1, Fgfr1op2, Fgg, Fhip2a, Fmo1, Fmod, Fmr1, Folh1, Fos, Foxa3, Fra10ac1, Fshb, Fshr, Fstl1, Fut2, G0s2, Gabra3, Gabrb1, Gabrb3, Gabre, Galt, Gbp2,
Gch1, Gchfr, Gclc, Gcnt1, Gfi1, Gfm1, Gfra1, Gfra2, Ggcx, Ggt1, Ginm1, Gipr, Gja1, Gja5, Gjb5, Gk, Glp1r, Glra2, Glra3, Glyatl2, Gna12, Gne, Golga2, Gpc2, Gpr12,
Gpr15lg, Gpr176, Gramd4, Grb14, Grik4, Grin2a, Grin2d, Grm2, Grpca, Gskip, Gsr, Gss, Gsta3, Gtf2b, Gtf2f2, Guca2b, Gucy1b2, Gulp1, Gzmbl2, Gzmn, Hal, Hand2, Hao2, Hap1, Hba-a1,
Hbe2, Hbp1, Helz, Hes1, Hes5, Hfe, Hint1, Hip1, Hipk3, Hist1h2af, Hivep1, Hk2, Hmgb2, Hmgcl, Hmgcs2, Hnmt, Hnrnpm, Hoga1, Homer2, Hpcal1, Hpd, Hps3, Hsd17b10, Hsd17b13, Hsd3b5,
Hsd3b7, Hspb1, Htr1f, Htr2a, Htr2c, Htr4, Htr7, Htt, Hyal2, Iars1, Ibsp, Ica1, Id1, Ide, Ifnar1, Ifngr1, Igf2r, Igfals, Igfbp3, Igfbp6, Igll1, Igsf6, Il18, Il1a, Il1rap,
Il3, Il4, Il6, Il6r, Il6st, Il9r, Inhba, Iqgap2, Irf7, Irs1, Irs2, Ivl, Jag1, Jag2, Jak1, Kalrn, Kap, Kat5, Kbtbd12, Kcna2, Kcnab3, Kcnc3, Kcne1, Kcnf1, Kcnh2,
Kcnh8, Kcnj1, Kcnj13, Kcnj14, Kcnj15, Kcnj16, Kcnj6, Kcnk3, Kcnma1, Kcnmb1, Kcns3, Kcnt1, Kctd15, Kdm3a, Kiaa0040, Kitlg, Klf10, Klf4, Klf6, Klhl22, Klhl41, Klk1, Klk1c12, Klk6, Klrb1a,
Klrg1, Krt18, Krt19, Kyat1, Lama1, Lamb2, Laptm4a, Lbh, Lbr, Lcorl, Ldb3, Ldlr, Lenep, Leo1, Lgals9, Lgr4, Lhb, Lif, Limk1, Limk2, Lin7c, Lipc, Lman1, Lmna, Lmnb1,
LOC103689933, Lrch4, Lrfn4, Lrp2, Lrrc7, Lrrc8a, Ltbp1, Ltbp2, Lum, Ly6c, Lyn, Lypd8l1, Lyve1, Lzts1, Madd, Magi2, Magt1, Man2a1, Map2k6, Map3k3, Map4k1, Map4k4, Mapk12, Mapk8, Mark1,
Maz, Mbl1, Mbnl2, Mbtps2, Mcf2l, Mcm5, Mcm6, Mcpt1l1, Med25, Med4, Metrnl, Mgp, Mgst2, Mkrn2, Mllt10, Mme, Mmp11, Mmp16, Mmp7, Mmrn1, Mpdz, Mplkip, Mpst, Mpzl1, Mrpl44,
Mrpl50, Mrps11, Mrto4, Ms4a2, Msn, Msx2, Mtfr1, Mthfd1, Mtpn, Mtr, Muc2, Mvk, Mxd4, Mybph, Myc, Mycn, Mydgf, Myh11, Myh6, Myh9, Myl1, Myl11, Myl2, Myl7, Mylk2,
Myo1b, Myo1e, Myog, Naa15, Naa16, Nat2, Ncaph2, Ndufs1, Neb, Neo1, Neurod1, Nfkb1, Ngfr, Ninj1, Nipbl, Nipsnap2, Nlrp6, Nme4, Nme6, Nol3, Nop58, Nos1, Nos2, Nox4, Nppc,
Npr1, Npr2, Npr3, Npy5r, Nr0b2, Nr1d1, Nr1h2, Nr1h3, Nr2f2, Nr2f6, Nr4a2, Nr4a3, Nrbp1, Nrg2, Nrn1, Nrp1, Nsdhl, Nsf, Nthl1, Nubpl, Nup50, Nup54, Nvl, Oas1b, Ogt,
Olr1, Olr59, Opcml, Opn1mw, Oprk1, Oprm1, Or10al5b, Or4c52, Ormdl2, Osbpl2, Otc, Oxnad1, P2rx3, P2ry1, P3h4, Pacsin2, Padi4, Pah, Paip1, Pank2, Papss2, Paqr3, Patj, Pax4, Pcdhb12,
Pcolce, Pcsk1, Pcsk5, Pdcd2, Pde3b, Pde4d, Pde7a, Pdgfa, Pdhx, Pdlim1, Pdlim5, Pdp2, Pdyn, Pdzd11, Pex11a, Pfkfb3, Pgap2, Pgr, Phaf1, Phf12, Phf3, Phkg1, Pias3, Pigl, Pik3c3,
Pip, Pitx2, Pla2g5, Plagl1, Plat, Plcb3, Plcd4, Pld2, Plekha8, Plin2, Pln, Plod3, Plpp2, Plscr3, Pnn, Polr3a, Pon1, Pou1f1, Pou2f3, Ppat, Ppig, Ppox, Ppp1r10, Ppp1r15a, Ppp1r36,
Ppp1r9a, Ppp2r2c, Ppp3r2, Prim2, Prkch, Prkd3, Prl, Prmt7, Prodh2, Prpmp5, Prps2, Prr13, Prrg1, Prss35, Prss8, Psen2, Psip1, Psmb9, Psmd10, Ptbp1, Pten, Ptger3, Ptgfr, Ptgfrn, Ptgr3,
Ptgs2, Ptpn21, Ptpn3, Ptpn6, Ptprf, Purb, Pygl, Qpct, Qtgal, R3hcc1, Rab13, Rab26, Rab27a, Rab38, Rab3c, Rab3ip, Rab4a, Rab8a, Rab8b, Rabep2, Rabggta, Rabif, Rala, Ranbp3, Rasa1,
Rasa2, Rasl11a, Rassf2, Rassf5, Rbbp9, Rbmx, Rbp2, Reg3b, Reln, Renbp, Ret, Rgn, Rgs1, Rgs19, Rhbdl1, Rhno1, Rhoc, Rida, Rilpl2, Rims1, Ripk3, Rnase3, Rnase4, Rnf4, Rnmt,
Robo1, Rock1, Rock2, Rom1, Rpa2, Rpap2, Rpe65, Rph3a, Rph3al, Rplp1l3, Rps6kb1, Rsph1, RT1-Da, RT1-M3-1, Ryk, S100a4, S100g, S1pr1, Sack1f, Sardh, Sbf2, Scaf4, Scaf8, Scarb2, Scfd2,
Scgb1c1, Scgb1d4, Scgb2a1, Scn11a, Scn4a, Scn8a, Sdc1, Sdc2, Sdc3, Sele, Sell, Septin4, Serpina1, Serpina4, Serpinb2, Serpinb3a, Serpinb9, Serpini2, Setd6, Sf3b1, Sftpb, Sgk2, Sgta, Sh2b3, Shank1,
Shank2, Shc2, Si, Simc1, Sin3b, Skic2, Slbp, Slc10a2, Slc12a1, Slc13a2, Slc13a3, Slc14a2, Slc15a1, Slc15a2, Slc16a6, Slc17a1, Slc1a2, Slc1a6, Slc22a1, Slc23a3, Slc24a2, Slc25a20, Slc25a26, Slc25a30, Slc27a2,
Slc28a2, Slc2a2, Slc2a4, Slc2a5, Slc30a1, Slc34a1, Slc35a1, Slc35f6, Slc3a1, Slc41a2, Slc4a1, Slc4a3, Slc4a7, Slc6a2, Slc6a3, Slc6a5, Slc6a7, Slc6a9, Slc7a3, Slc9a1, Slc9a2, Slc9a4, Slco1a5, Slco1a8, Slco2a1,
Slfn2, Slit1, Slit3, Slk, Slx9, Smad1, Smad4, Smarca4, Smc3, Smc4, Smcp, Smim12, Snap29, Snap91, Snrpb, Sod3, Sox10, Sp4, Spam1, Spink3, Spop, Spp2, Sptlc1, Srd5a2, Srd5a3,
Srgn, Ss18, Ssrp1, Sstr1, Sstr4, St3gal3, St6gal1, St6galnac3, Stambp, Star, Stard8, Stat2, Stat5a, Stk24, Sts, Stx3, Stx7, Stxbp5, Sult1b1, Sult1c3, Sult5a1, Supv3l1, Svbp, Svil, Svs5,
Sycn, Sycp3, Syk, Syngr1, Syngr2, Sys1, Syt11, Syt17, Tacr1, Tacr3, Tagln, Taok1, Tardbp, Tat, Tbl1xr1, Tbp, Tcf21, Tcn2, Tcp11l2, Teddm1a, Tef, Tgfa, Tgfbr2, Tgm4, Thoc2,
Thop1, Thrsp, Timp1, Tjp2, Tln1, Tlr4, Tmem101, Tmem120a, Tmem205, Tmem218, Tmem237, Tmem255b, Tmem53, Tmem71, Tmigd3, Tmsb15b2, Tmt1b, Tnc, Tnf, Tnfrsf1b, Tnfsf4, Tnni3, Tnnt2, Tnr, Tns1,
Tns2, Togaram1, Top2a, Tpbpa, Tpm2, Tpm4, Trappc14, Trbv16, Trh, Trib3, Trim23, Tspan17, Tspan8, Ttc8, Ttpa, Tulp1, Txnip, Txnl4b, Ube2e3, Ube2j2, Ube2q2, Ucp3, Ugt2b1, Ugt2b35, Unc13c,
Unc50, Unc5b, Urgcp, Usp19, Usp37, Utrn, Vars1, Vav2, Vcan, Vipr1, Vom2r31, Vom2r53, Vom2r75, Vps39, Vsir, Vwf, Wasl, Wbp4, Wdfy1, Wdpcp, Wdr35, Wee1, Wfdc1, Wt1, Xpo7,
Xrcc5, Xylt2, Ykt6, Zc3hc1, Zcchc8, Zdhhc5, Zeb1, Zfp111, Zfp292, Zfp386, Zfp426, Zfp692, Zfp697, Zhx2, Zup1

Genes annotated directly: confidence 1, Array (1159):
Il1b, Il10, Btg2, Ptprm, Eftud2, Mllt3, Xrn2, Tuba4a, Igfbp2, Gpam, Grk2, Aagab, Cst8, Pip4k2c, Slc25a10, Nnt, Clpb, P4hb, Gse1, Tnfrsf21, Oat, Mmadhc, Slc16a1, Hpcal4, Pak1,
Nup98, Plcb4, Serinc5, Smc1a, Ppip5k2, Gps1, Mapk1, Pkp4, Cpq, Dzip3, A2m, Syn1, Endod1, Spon1, Adgrl3, Gip, Emb, Idi1, Cmtm6, Cacnb3, Hmox2, Kcnab1, C7h22orf23, Ugdh, Bicd2,
Akap8, Pitpnb, Tvp23b, Man2b1, Ncs1, Ppa2, Tlcd5, Ghr, Mrps31, Tgfbr3, Grik5, Pard3, Zbtb38, Mecr, Lox, Cipc, Cdipt, Rab33b, Hmgcr, Arhgap1, Cdc42bpb, Ap1b1, Tfpi, Cps1, Camk2n1,
Slco1a2, Ulk2, Phgdh, Nenf, Taf6, Atp2c1, Lrp3, Ylpm1, Dlgap1, Pdcl, Gstk1, Aif1, Csnk2a1, Dnm1l, Kars1, Alox15, Aldh3a2, Plpp1, Pc, Max, Nr3c2, Fbxo38, Cuta, Hnrnpd, Spr,
Fcgrt, Rcn3, Acsl6, Col3a1, Igbp1, Dusp1, Arc, Ptpmt1, Sh3gl3, Man2c1, Slc22a3, Fam32a, Slc14a1, Zmym4, Sprr1a, Jup, St3gal2, Abcc9, Sec61b, Sirt7, Pcsk2, Pnrc2, Apob, Ube2g1, Cibar1,
Sumo1, Prim1, Rps27l, Cxxc5, Sart3, Gipc1, Cd74, Sh2b1, Dlx5, Plaa, Alpl, Ap1s1, Il1r1, Gria4, Atp1b2, Pik3r1, Nfix, Gad2, Vezf1, Slc7a5, Nup62, Txnrd2, Camk1, Vgf, Phb1,
Cd47, Abracl, Fn1, Pcsk6, Anxa5, Champ1, F1M7Z6_RAT, Cnn3, Kcnc2, Gpc3, Zfp280d, S100a10, Glra1, Vps45, Art2b, Psmd13, Hax1, Phrf1, Arf1, Mgst1, Myo5b, Timm10b, LOC100360507, Crygd, Impa1,
Ppif, Arpc1b, Drd3, Arl2, Trappc10, Fer, Aqr, Isl1, Dync1h1, Eif2ak3, LOC102546572, Elavl4, Igf1r, Ifrd1, Pde4a, Cabp1, Col1a1, Zfp326, Grm1, Slc27a1, Trpc1, Rbck1, Il15, Ppp1r12a, Dnm2,
Sorbs2, Ptpro, Furin, Dnajb1, Stx8, Stard3, Cluh, Nmt1, Nek9, Cacna1b, Pacs1, Matk, Adora2a, Rgs14, Ppp6c, Scn9a, M0R6H0_RAT, Ift25, Pzp2, Dnaja3, F10, Psme4, Lysmd4, Ntrk2, Kcna5,
Map6, Cnnm4, Mgll, St13, Kifc3, Ppp2r3a, Cacna1d, Aebp1, Unc119, Fdx1, Wiz, Kcnn2, Grpel1, Rpl30, Acsl4, Pvalb, Arfrp1, Timm17a, Skic8, Cby1, Rfc4, Capza1, Arl5a, Pin1, Mtor,
Txn2, Itgae, Rhoa, Hmga1, Tubb5, Hsd11b1, B4galnt1, Kiaa0930, Akr1d1, Scamp1, Ezr, St3gal5, Mapre1, Dapk3, Nup88, Tars1, Cdk5, Fgf2, Acat2, Gabra5, Cp, Ptpn11, Ncoa4, Hook1, Kif3c,
Mims1, Akr7a2, Plekho1, Evi5, Myrf, Csnk1a1, Nfkbia, Arf3-2, Ptpn1, Ufsp2, Med1, Hspa13, Gnrh1, Prkaa2, Vom1r97, Hgs, Eif5b, Rfx5, Stmn4, Dut, Il12b, Ormdl3, Tgoln2, Uox, Pggt1b,
Plrg1, Adcy2, Mrpl58, Pnlip, Hsd17b8, Mtmr10, Coxfa4l2, Bdnf, Tsc2, Mrpl3, Ugcg, Nppa, Kpnb1, Slc37a4, Prpsap2, Psmc3, Serp1, Cdc5l, Rasl11b, Arrb2, Vhl, Ube2i, Vdac1, P2ry12, Chd2,
Insrr, Fam135a, Gabra4, Rnf157, Zmat3, Dock9, Bet1, Lin7b, Serpine2, Dnpep, Cdk16, Dis3l2, Tg, Cr1l, Kit, Fabp6, Atrx-2, Arfgap2, Pitpna, Bet1l, Tnfsf13, Fah, Ddx50, Odc1, Grik2,
Sort1, Apc, Ubr1, Akap5, Bpnt1, Sik2, Akr1c12, Ppp5c, Mep1a, Fbxo30, Pnck, Frmd5, Tmem59, Ino80e, Notch1, Lhcgr, Ric8a, Cdk4, Prune2, Ech1, Gnal, Supt5h, Slc4a2, Ahcy, C19h19orf53,
Dnajb9, Cdc42ep3, Ubr5, Parp2, Tmed10, Dcn, Tbc1d23, Per2, Trappc6b, Nfia, Eif2b5, Vps33b, Coro1a, Dpysl4, Gng8, Pex2, Ocln, Lepr, Kdr, Cyp2d4, Ptk2, Psme2, Agtr1b, Zfp36, Arf6,
Nfe2l2, Maco1, Tmbim6, Cpsf4, Rara, Kcna1, Nr1d2, Fabp1, Slc6a8, Zfp580, Alg10, Slc7a1, Ensa, Rnpep, Zfp180, Rab7a, Tatdn2, Grin3a, Slc16a7, Rnf112, Atrn, Ghrh, Gnrhr, Pts, Pxn,
Tmem214, Arl10, Grm7, Errfi1, Ero1b, Kctd20, Ak3, Aifm1, Atp13a1, Tpd52, Aktip, Amelx, Ccdc141, Tmem126b, Dgat1, Stx1a, Cnot2, Prlr, Vat1, Kcnc1, Cap2, Cd44, Trim32, Pfkfb1, Acadl,
Maf, Ak4, Nfyb, Nrdc, Cavin3, Myl12a, Lhx2, Ephx1, Gnaz, Wipf3, Dhcr7, Scfd1, Ubqln1, Pde6d, Gon7, Atg16l1, Cd63, Ybx3, Tmpo, Nbl1, Trappc1, Eif2b1, Uqcc4, Eci1, Ccdc124,
Pfkfb2, Pex6, Arpc4, Vcf1, Begain, Ak1, Nr2f1, Kcnd3, Gpc1, Anxa6, Acvr2b, Pcsk7, Stx5, Atp2b3, Dgkg, Uso1, Tubg1, Trappc3, Ins2, Comt, Semg1, Mrpl24, Aopep, Ssbp1, Macroh2a1,
Kcnj11, Hnf4a, Esrra, Eed, Pdpk1, Azgp1, Hs6st1, Scd, Atxn3, Wdr74, Acaa2, Zswim8, Nfyc, Krt10, Cacna1a, Cdc34, Mphosph8, Nup153, Gnpat, Ddost, Abcb6, Gabra2, Rbfox2, Ubac2, Fntb,
Cdk13, Sult2a1, Vegfb, Gak, Fcgr2a, Mrpl11, Grb10, Schip1, Arhgef4, Bcl2l11, Tubgcp4, Btg3, Gabra1, Sox13, Nr3c1-2, Sart1, Mx2, Add3, Agtr1a, Nqo1, Gls, Bmyc, Kcna4, Gnb5, Echs1,
Ap2a2, Pfkl, Prmt1, Ccnd3, Sds, Ppard, Fut1, Sdhaf2, Tcf12, Khdrbs1, Aph1a, Washc3, Cds1, Krtcap2, Mapk9, Adcyap1, Cacnb2, Hnrnpf, Mpv17l, Cast, Zfp148, Vegfa, Gns, Stk38, Dpm2,
Sec11a, Rfc1, Flot2, Nectin1, Rbm10, Minpp1, Pnoc, Hsf1, Bpifa2f, Zfp775, Chst10, Dact2, Cgref1, Manea, Glmn, Cap1, Rab4b, Exoc3, Atg13, H2ax, Ece1, P4ha1, Vps26a, Sqle, Foxn3,
Tmem69, Fbxo21, Rab11fip5, Mrpl38, Ipo7, Rb1, Stip1, Lxn, Il4r, Eif3d, Rgs8, Rbl2, Cyp27a1, Nrcam, Tbce, Vim, Trhr, Ube2a, Ctsh, Tfrc, Zfp622, Tango2, Crot, Tpo, Gstt2,
Mark3, Plcl1, Sema6b, Ache, Map2k5, Acat1, Zmym3, Parp1, Cyp4a1, Samd1, P2rx2, Hnf1a, Itgb7, Celf2, Ube2g2, Ugt2b, Arf5, Ppp1r21, Asic2, Pxmp2, Apoc3, Clec10a, Litaf, Aimp2, Foxk2,
Tcf3, Yipf3, Adh4, Gmpr, Akap12, Dhx9, Ntf3, Samd4b, Rnaseh2a, Ccnd1, Mybbp1a, Rictor, Trap1, Anxa1, Adarb1, Fuca1, Zftraf1, Met, Alb, Pbsn, Phldb1, Tufm, Abcc1, Cyth2, G3bp2,
Serpinh1, Mms19, Bckdha, Cplx1, Itgb1, Rgs4, Rab12, Plcg1, Eif2ak2, Ptbp3, Gabrg2, Hdhd2, Scarb1, Papola, L1cam, Adra2c, Il13, Rgs9, Agtpbp1, Zfp423, Tle1, Id3, Maea, Nptx1, Cyp7b1,
Ucp2, Safb, Ppp3cb, Actc1, Brcc3, Kcnk1, Camk4, Pim3, Ptpn2, Rpn2, Slc6a6, Mgat1, Crem, Septin8, Cd200, Bag6, Adam17, Imp3, Fn3k, Rpp21, Vps4a, Ifitm10, Mrpl40, Idh1, Cck,
Htr3a, Pak3, Itpka, Cyp1b1, Ciao1, Nfib, Rnh1, Cdh2, Fosl2, Emd, Chka, Gabbr2, Myh7, Grin2c, Cnpy2, Dnajb5, Pdgfra, Nrxn2, Plaat3, Rsad2, Scn1a, Mapkapk3, Lss, Dgka, Sult1a1,
Adprh, Nat1, Scn3a, Ola1, Aadat, Ruvbl1, Marchf8, Copb1, Znrf1, Mras, Itga7, ENSRNOP00000051312, Etfdh, Pias2, Slc12a4, Snap23, Lsamp, Mios, Gdi2, Tent4a, Nf1, Dus1l, Edem3, Akap11, Nktr,
Gabrd, Sfpq, Lta, Aldh2, Pygm, Acsl5, Cbfb, Abat, Slc6a17, Hspa4, Nap1l4, Slc25a1, Capn2, Tor1aip1, Kcnh3, Pmpca, Rfk, Ppm1a, Tmod2, Acsl1, Mdm2, Flnc, Stx4, Fbxw5, Tgfb3,
Col11a1, Mogs, Tcea2, Dlg1, Fasn, Nphp1, Pth1r, Picalm, Papss1, Cops7a, Golgb1, Fryl, Clip2, Nxf1, Eif2s3, Ergic1, Smad2, Phax, Sncb, Pttg1ip, Pcmtd2, Dgkb, Polr2g, Lep, Pld1,
Chkb, Ptpra, Cnksr2, Ncbp2, Asb1, Arl6ip4, Paxx, Ccndbp1, Sigmar1, Glg1, Chrm4, Tpst2, Deaf1, Myl9, Fgfr2, Ntm, Iqsec1, Ptpn23, Zfand6, Hadhb, Guk1, Dnaaf9, Dcakd, Pet100, Ints13,
Cgm4, Loxl1, Prkcg, RT1-S3, Nog, Ptgs1, Rpa3, Ptgir, Rab5b, Fhip2b, Hikeshi, Ghsr, Pik3r2, Grm5, Tnrc6b, Cyba, Dhx36, Padi2, Mtdh, Hiat1-ps1, Nfasc, Ubtf, Ca4, Mrpl45, Anapc4,
Chmp1a, Cept1, Bud31, Stx12, Myadm, Grn, Jtb, Akip1, Dlat, Hspb6, Chmp2a, Pnrc1, Cpsf7, Prl8a7, Irf3, Nras, Rragb, Mgat2, Rxrg, C1qbp, Ppt2, Exoc2, Pip4p1, Oxr1, Yif1a,
Ddrgk1, Mtmr7, Nae1, C1r, Xtbd1, Ppp2r5a, Nell1, Cd86, Pisd, Lemd2, RT1-Ba, Drd2, Psma3, Or10al7, Eif2b3, Fkbp3, Fxyd1, Gpr161, Twf1, Pnpo, Mfsd12, Cd48, Akap1, Gsk3b, Nrg1,
Myh3, Pafah1b2, Cdh8, Aqp4, Dpy19l1, Cyp2c13, Ankfy1, Kcnj3, KACB_RAT, Kcnj4, Bckdhb, Asnsd1, Tle4, Ap3m2, Pdpn, Cd82, M0RCC9_RAT, Pcyt2, Eif4ebp1, Phactr4, Dync1i2, Ing4, Gsta4, Nexn, Xpnpep1,
Srd5a1, Ercc1, Jun, Dclk1, Irgq, Kras, Alas1, Cartpt, Reep2, Ralb, Lpar1, Mtrf1l, Hmbs, Dyrk1a, Gclm, Polb, Chga, Gyg1, Fam216a, Phf20, Csdc2, Irf1, Hdlbp, Tcta, Rhoxf5,
Vcam1, Gphn, Kcnq3, Brap, Snx4, Lztr1, Wdfy3, Fggy, Atf2, Afp, Cryba1, Pcm1, Dlgap3, Tmem183a, Tac3, Cyb5b, Fkbp1b, Junb, Nos1ap, Tbk1, Cerkl, Fbxo22, P22k15, Casp2, Celsr3,
Aftph, Chrna7, Dpysl2, Rnf130, Hagh, Rev1, Efemp1, Zc3h4, Tp53, Slc11a2, Adap1, Mrps6, Wbp11-2, Actn2, Fbxo2, Sh3gl2, Dbn1, Il33, Slc25a17, Vsnl1, Csnk1d, Cntnap1, Ccng1, Scamp2, Med6,
Pou3f3, Map1b, Ralgapa1, Pdia4, Agxt, Mta1, Ddx46, Jak2, C9h2orf69, Prkcd, Mapk6, Ctbs, Gas6, Scn2a, Casp3, Fabp3, G6pd, Man1a1, Psmd2, Ptprc, Adipor2, Nos3, Bcar1, Lin7a, Plec,
Slc35b1, Usf1, Slc12a2, Tns3, Itpr3, Mrps14, Dnmt1, Eif2s1, Dgkh, Ctsl, Bloc1s2, Ptpre, Tcf4, Rasgrp1, Speg, Lipa, Psma1, Slc8a1, Grip2, Dusp6, Casp1, Reg1a, Etfa, Mrpl23, Ugt1a1,
Scn1b, Camkk1, Sipa1l1, Pcp4l1, Ift46, Rabgap1l, Nkapd1, Cd53, Hibadh, Sod2, Scgb1d2, Dgcr6, Taf9b, Sos1, Bcl2l1, Sult1d1, Lims1, Scaf1, F2r, Grk6, Tpd52l2, Fam162a, Blmh, Slc1a1, Fam241b,
Nek7, Fmc1, Arfgap1, Spire1, Igfbp5, Nr4a1, Pkn1, Ankib1, Sord, Prdm2, Vamp1, Med13l, Hgf, Ppid, Ybx1-ps3, Boc, Cacna1c, Mlst8, Cnr1, Ccne1, Mtarc2, Pdp1, Slc5a6, Gls2, Spint2,
Rap1b, Syt3, Mapk8ip1, Apba2, Eif4e, Pold3, Ssbp2, Cspp1, Slc30a4, Msh2, Icam1, Bcl2, Anxa2, Ralgds, Mcrs1, Dlgap4, Ppil3, Cox4i2, Hif1a, Pigf, Smn1, Ddit3, Stmp1, Copz1, Tshr,
Cdk5rap3, Rad23a, Top1, Gnmt, Kif13a, Kxd1, Rprd2, Cox6c, Cand1

Genes annotated directly: confidence 2, Array (644):
Aatk, Abcd3, Abi2, Acly, Acot7, Acox1, Acsl3, Add1, Adgrl1, Adgrl2, Adissp, Agrn, Agt, Akr1a1, Akr1b1, Akt1, Alcam, Aldh7a1, Amd1, Amfr, Anapc5, Ank3, Anp32a, Ap2b1, Ap2m1,
Ap2s1, Apbb1, Apex1, Aplp2, Apod, App, Aprt, Arf4, Arl1, Arl3, Arpc5l, Atp1a1, Atp1b3, Atp2b1, Atp2b2, Atp5f1a, Atp5f1d, Atp5if1, Atp5mc1, Atp5mc2, Atp5pd, Atp6ap1, Atp6v0a1, Atp6v1b2, Atp6v1c1,
Atp6v1f, Atp9a, Auh, Azin1, B2m, B4galt6, Bad, Bcat1, Becn1, Bex3, Bhlhe41, Bin1, Bnip3l, Bsg, Btg1, C17h5orf24, C1qb, Ca2, Cabin1, Cacna2d1, Cadps, Calb1, Calr, Calu, Camk2b,
Camk2d, Camkv, Capza2, Cat, Ccnd2, Ccnl1, Cct3, Cd24, Cd59b, Cd9, Cdc123, Cdc37, Cdc42, Cdh22, Cdk17, Cdo1, Celf1, Ces1d, Chchd6, Chgb, Chn1, Chn2, Churc1, Ciao2b, Cited2,
Ckmt1, Clcn3, Clns1a, Clta, Cltb, Cltc, Cnbp, Cnih2, Cnp, Cnrip1, Copb2, Cops8, Cox7a2l, Cplx2, Crip2, Cript, Cryab, Csde1, Csnk2b, Cspg5, Csrp1, Cstb, Ctbp1, Ctdsp1, Ctsb,
Ctsd, Ctss, Ctxn1, Cxcl14, Cyb5a, Cyb5r3, Cyc1, Cyfip2, Cyp51, Dad1, Dars1, Dbi, Dbp, Dcaf6, Dctn1, Ddn, Ddt, Ddx39b, Ddx3x, Decr1, Dgkz, Dkc1, Dlg4, Dlst, Dnaja1,
Dnaja2, Dnaja4, Dnajc5, Dnm1, Dpf1, Dtd1, Dync1i1, Dync1li2, Dynlrb1, Edf1, Ednrb, Eef1a2, Eef1g, Ehmt2, Eid1, Eif3b, Eif3m, Eif4a2, Eif4g2, Eif4h, Eif5, Elob, Eloc, Elovl5, Eno2,
Enpp2, Ephx2, Erp29, Evl, F1LME6_RAT, Fabp5, Fabp7, Faim2, Fdft1, Fdps, Fez1, Fis1, Fkbp2, Fkbp4, Flot1, Fnta, Foxg1, Fyn, Gaa, Gabarap, Gabbr1, Gabrb2, Gadd45a, Gamt, Gap43,
Gas7, Gatm, Gde1, Gdi1, Gfap, Ggh, Git1, Glod4, Glud1, Gnai2, Gnao1, Gnb2, Gng10, Gng7, Gnl3, Gnptg, Gosr1, Got1, Got2, Gpd2, Gpx1, Gpx4, Grb2, Gria1, Gria2,
Gria3, Grin1, Grm3, Gsk3a, Gsta1, Gstm2, Gstm3-2, Gsto1, Gstp1, Gtf3c1, Gucy1a1, Gucy1b1, H2az1, Hacd3, Hadha, Hbb-b1, Hdac2, Higd1a, Higd2a, Hivep2, Hk1, Hmgb1-2, Hmgcs1, Hnrnpa1, Hnrnpk,
Homer1, Hpca, Hprt1, Hras, Hsd17b12, Hsd17b4, Hsp90b1, Hspa5, Hspa9, Hspe1, Hsph1, Huwe1, Hyou1, Id2, Idh2, Idh3g, Igf1, Igf2, Ilkap, Ina, Inf2, Inpp4a, Insig1, Itih3, Itm2b,
Itpr1, Ivd, Kcnab2, Kctd13, Klc1, Klf9, Klhdc3, Lamp1, Lamp2, Ldha, LOC100911361, LOC103690022, Lpl, Lrpap1, Lrrc59, Lta4h, Lypla1, Mag, Mal, Maoa, Maob, Map1a, Map1lc3a, Map1lc3b, Map2k1,
Map2k2, Map3k12, Mapk14, Mapk3, Mapk8ip2, Marcks, Mat2a, Matr3, Me1, Mfge8, Mfsd6, Mgst3, Micos13, Mif, Morf4l2, Mprip, Mrpl13, Msmo1, mt-Nd6, Mt2, Mtch2, Mtfr2, Mxi1, Mycbp2, Myl12b,
Myt1l, Naa20, Naca, Nalcn, Nap1l1, Napa, Ncam1, Ncdn, Nckap1, Ndn, Ndrg3, Ndufa3, Ndufa5, Ndufa6, Ndufa8, Ndufa9, Ndufaf3, Ndufb10, Ndufb11, Ndufb2, Ndufb3, Ndufb5, Ndufb6, Ndufc1, Ndufc2,
Ndufs4, Ndufs7, Ndufs8, Ndufv2, Nedd4, Nedd8, Nefh, Nefl, Nefm, Nell2, Nme1, Nme2, Nnat, Nolc1, Npepps, Npm1, Nptn, Nptx2, Npy, Nrgn, Nrxn3, Nsfl1c, Nsg1, Ntsr2, Nucb1,
Nucleolin, Nudc, Nudt4, Nup58, Olfm1, Pafah1b1, Pam, Park7, Pcbp4, Pcmt1, Pcmtd1, Pcna, Pdap1, Pdcd10, Pde1b, Pde2a, Pde4b, Pdha1, Pdhb, Pdia3, Pdia6, Pdk2, Pdzd4, Pea15, Pex14,
Pfdn2, Pfkm, Pfkp, Pfn1, Pgrmc1, Phb2, Pi4ka, Pi4kb, Pigr, Pip5k1c, Pja2, Pkia, Pkm, Plcb1, Plekha1, Plekhm2, Pllp, Plpp3, Pmepa1, Pmp22, Pmpcb, Polr1d, Polr2f, Polr3k, Pomp,
Por, Ppdpf, Ppib, Ppm1b, Ppp1ca, Ppp1cc, Ppp1r16b, Ppp1r1a, Ppp1r2, Ppp1r9b, Ppp2ca, Ppp2cb, Ppp2r2a, Ppp2r2b, Ppp3r1, Ppt1, Prdx1, Prdx2, Prdx3, Prdx6, Prickle2, Prkaca, Prkacb, Prkar1a, Prkar1b,
Prkar2b, Prkce, Prkcz, Prpsap1, Psma2, Psma4, Psma5, Psma6, Psma7, Psmb1, Psmb2, Psmb3, Psmb6, Psmc1, Psmc2, Psmc4, Psmc5, Psmd1, Psmd11, Psmd4, Psme1, Ptgds, Ptk2b, Ptma, Ptms,
Ptn, Ptov1, Ptp4a2, Ptpn5, Ptprn, Ptprs, Ptprz1, Pygb, Qdpr, Rab10, Rab11a, Rab11b, Rab14, Rab28, Rab3a, Rab3b, Rab6a, Rabac1, Rabep1, Rabggtb, Rac1, Rack1-2, Raf1, Ralbp1, Rapgef4,
Rasgrf1, Rbbp7, Rbp4, Rchy1, Rcn2, Resp18, Rgcc, Rheb, Rhob, Rpl10a, Rpl13, Rpl14, Rpl15, Rpl18, Rpl22, Rpl29, Rpl36, Rplp0, Rplp2, Rpn1, Rps13, Rps25, Rps5, Rraga, Rtcb,
S100a1, Scg2, Scg3, Scp2, Sdc4, Sdcbp, Sdha, Sec31a, Sec62, Sem1, Serbp1, Serinc3, Set, Sfxn1, Sfxn3, Sgk1, Sh3kbp1, Sirpa, Sirt2, Slc12a5, Slc1a3, Slc25a11, Slc25a14, Slc25a23, Slc25a3,
Slc25a5, Slc2a1, Slc32a1, Slc3a2, Slc4a4, Slc6a1, Slc6a15, Smarcb1, Snap25, Snd1, Snf8, Snn, Snrnp70, Snrpd3, Socs7, Sod1, Spock2, Sptan1, Sptbn2, Sqstm1, Srpk2, Srsf11, Srsf2, Srsf5, Ssb,
Ssr3, Ssr4, Stk25, Stk39, Strn4, Stx1b, Stxbp1, Suclg1, Sv2a, Svop, Syn2, Synj1, Syp, Syt4, Syt5, Taf10, Tagln3, Taldo1, Tesc, Tex261, Thra, Timm29, Timp2, Tjp1, Tkt,
Tmed2, Tmeff1, Tmem47, Tmsb10, Tnk2, Tom1l2, Tomm6, Tpm1, Tpm3, Tpp2, Tprg1l, Tra2b, Trim3, Trim63, Trim8, Tspan3, Tst, Ttc3, Tubb2b, Tubb4b, Txnl1, Txnrd1, Tyro3, Uba52, Ube2b,
Ubxn1, Ugt8, Uqcc2, Uqcrc2, Uqcrfs1, Use1, Vamp2, Vamp3, Vcp, Vmp1, Vps29, Vps33a, Wsb2, Ythdc1, Ywhag, Zfp106, Zfp36l1, Zfp706, Zranb2

Genes annotated directly: confidence 3, Array (157):
Actb, Aldoa, Aldoc, Apoe, Arpp21, Atp1a2, Atp1a3, Atp1b1, Atp2a2, Atp5f1b, Atp5f1e, Atp5pf, Atp5po, Atp6v0c, Atp6v1a, Atp6v1d, Calm1, Canx, Cd81, Ckb, Clu, Cox4i1, Cox5a, Cox5b, Cox6a1,
Cox7b, Cox8a, Coxfa4, Cpe, Crp, Cst3, Cx3cl1, Cycs-ps9, Eef1a1, Eef2, Egr1, Eno1, ENSRNOP00000040703, Fkbp1a, Gabarapl2, Gad1, Gapdh, Glul, Gnas, Gnb1, Grina, Gstm1, Hba-a2, Hnrnpa2b1, Hnrnpu,
Hsp90ab1, Hspd1, Ldhb, LOC100910336, LOC102555453, LOC687780-2, Map2, Mapt, Mbp, Mdh1, Mdh2, Mobp, Mpc1, Mrfap1, mt-Co1, mt-Co2, mt-Cytb, mt-Nd1, mt-Nd2, mt-Nd4, mt-Nd5, Mt3, Mthfr, Ndrg2, Ndrg4,
Ndufb8, Ndufb9, Oaz1, Oaz2, Pcp4, Pebp1, Penk, Pgam1, Pgk1, Plp1, Ppial4d, Ppp1cb, Ppp2r1a, Ppp3ca, Prkcb, Prnp, Psap, Psat1, Psmb4, Psmb5, Rpl11, Rpl13a, Rpl17-2, Rpl18a, Rpl19,
Rpl23, Rpl23a, Rpl24, Rpl26, Rpl27, Rpl27a, Rpl3, Rpl31, Rpl32, Rpl35, Rpl37l1, Rpl4, Rpl5, Rpl6-ps1, Rpl7a-2, Rpl8, Rpl9, Rps11, Rps15, Rps16, Rps18, Rps2, Rps23, Rps3, Rps3a,
Rps4x, Rps6, Rps7, Rps8, Rpsa, Rtn1, S100b, Scg5, Selenow-2, Slc25a4, Snrpn, Sparc, Sparcl1, Sst, Stmn1, Sub1, Tac1, Tecr, Tf, Thy1, Tle5, Tmsb4x, Tomm20, Tsc22d1, Ttr,
Tuba1a, Uchl1, Ywhab, Ywhae, Ywhah, Ywhaq, Ywhaz

Identifier: BTO:0004702
Parent terms: part of neostriatum
